Organism: Homo sapiens
Source: Rat Genome Database disease ontology annotations
Evidence codes: EXP inferred from experiment; IAGP association of genotype and phenotype

Genes annotated directly (5):
- LOC101448202 (uncharacterized LOC101448202): IAGP from ClinVar; IAGP from ClinVar PMID:28492532
- COL1A1 (collagen type I alpha 1 chain): EXP from CTD; IAGP from ClinVar; IAGP from OMIM; 22 more
- COL1A2 (collagen type I alpha 2 chain): IAGP from ClinVar PMID:12362985; IAGP from ClinVar PMID:17576681; IAGP from ClinVar PMID:21520333; 1 more
- COL5A1 (collagen type V alpha 1 chain): IAGP from ClinVar PMID:25741868; IAGP from ClinVar PMID:28492532
- COL5A2 (collagen type V alpha 2 chain): IAGP from ClinVar PMID:25741868

Disease: Ehlers-Danlos syndrome arthrochalasia type 1
An Ehlers-Danlos syndrome that is characterized by hypermobility in infants with dislocations of both hips at birth and has material basis in heterozygous mutation in the COL1A1 gene on chromosome 17q21.
Identifier: DOID:0080727
Synonyms: Arthrochalasis Multiplex Congenita; EDS7A; EDS VIIA; EDS VII, Mutant Procollagen Type; Ehlers-Danlos syndrome, arthrochalasia type; Ehlers-Danlos syndrome, type 7A
Parent terms: is a autosomal dominant disease; is a Ehlers-Danlos Syndrome Type 7
